SOHLH1 (spermatogenesis and oogenesis specific basic helix-loop-helix 1)
Homo sapiens, DoRothEA, low-confidence levels D and E

Confidence scale: A (highest, curated) to E (lowest, predicted from motifs or co-expression)

Confidence E, positive mode of regulation (200):
ABCC12, ADAM2, ADAM30, ADCYAP1, ADRB3, AMER3, AMY1B, ATOH1, AVP, AWAT2, BANF2, BARHL2, BCAN, BNIP5, BPIFA1, BPIFA3, BPIFC, C12orf42, C1orf94, C1QL2, C2orf80, CABS1, CACNG2, CALN1, CAMK2B,
CBLN2, CCDC185, CCER1, CCKBR, CDK5R2, CETN1, CFHR5, CHRM1, CHRNA4, CKMT1B, CLEC2A, CNTN5, COL26A1, COL6A5, CPN1, CRH, CRHR1, CSN3, CST9L, CTXN3, CYLC1, CYLC2, CYP11B2, DEFB123, DGKK,
DGKZ, DLL3, DMRTB1, DMRTC2, EGR4, FAM163A, FAM25A, FEZF2, FMR1NB, FSHB, GABRA3, GABRG2, GARIN3, GARIN5B, GH2, GNG13, GPR6, GUCA1A, HAND1, HOXD13, HS3ST4, HS3ST6, HTR2C, HTR5A, IGFL1,
IL36G, IL37, INA, INSM1, IQCF1, IQCF3, KCNJ4, KCNQ2, KCNT1, KRT33A, KRT33B, KRT35, KRT38, KRT74, KRTAP1-1, KRTAP1-3, KRTAP3-2, KRTAP4-12, KRTAP4-6, KRTAP4-7, KRTAP4-8, KRTAP4-9, KRTAP8-1, KRTAP9-3, KRTAP9-4,
LCE1A, LCE1D, LCE1E, LCE1F, LCE2A, LCE2D, LCE3D, LCE6A, LHX3, LINGO2, LRFN2, LRTM2, MARCHF11, MARCHF4, MMD2, MROH2A, MS4A15, MT3, MT4, MYOD1, NELL1, NEUROD6, NGB, NKX2-2, NR2E1,
NTSR2, NXPH1, OLFM3, OLIG1, OTOS, OTX2, PADI3, PCDH8, PDCL2, PDHA2, PDYN, PGLYRP4, PLPPR1, PLPPR5, PMCH, POU3F4, PPP1R2C, PRKCG, PRODH2, PTH, PTPRN, RAET1L, RALYL, RGS7, RIT2,
RLBP1, RNF113B, RPL10L, RPTN, SEMG1, SEMG2, SERPINB12, SHISA8, SIX6, SLC17A6, SLC22A6, SLC32A1, SLCO1B1, SNPH, SNTG1, SOWAHB, SPACA1, SPACA7, SPATA31D1, SPMAP2, SPMIP9, SPPL2C, SPRR2B, SPRR4, SPZ1,
SSTR3, STATH, TAGLN3, TBATA, TBC1D21, TCERG1L, TEX55, TLX1, TMEM145, TMEM196, TMEM235, TMEM270, TMPRSS11F, TRIM71, TSBP1, TUNAR, UGT3A2, UMOD, UNCX, VSTM2A, VSTM2B, WNT7A, ZDHHC22, ZIC3, ZNRF4
